Organism: Homo sapiens
Source: Enrichr library Transcription Factor PPIs
Set type: proteins that physically interact with the named protein or belong to its complex

Genes (109):
- MED14 (mediator complex subunit 14)
- ZBTB16 (zinc finger and BTB domain containing 16)
- PRKCA (protein kinase C alpha)
- RUNX3 (RUNX family transcription factor 3)
- NCOA1 (nuclear receptor coactivator 1)
- NCOA4 (nuclear receptor coactivator 4)
- SRC (SRC proto-oncogene, non-receptor tyrosine kinase)
- MYC (MYC proto-oncogene, bHLH transcription factor)
- TAF7 (TATA-box binding protein associated factor 7)
- BAZ1B (bromodomain adjacent to zinc finger domain 1B)
- MXD1 (MAX dimerization protein 1)
- EMX1 (empty spiracles homeobox 1)
- CXXC5 (CXXC finger protein 5)
- TP53 (tumor protein p53)
- NCOA3 (nuclear receptor coactivator 3)
- TDG (thymine DNA glycosylase)
- FOS (Fos proto-oncogene, AP-1 transcription factor subunit)
- CFH (complement factor H)
- COPS2 (COP9 signalosome subunit 2)
- LCOR (ligand dependent nuclear receptor corepressor)
- TCF3 (transcription factor 3)
- POLR2A (RNA polymerase II subunit A)
- EP300 (EP300 lysine acetyltransferase)
- CLASRP (CLK4 associating serine/arginine rich protein)
- GOLM2 (golgi membrane protein 2)
- RUNX2 (RUNX family transcription factor 2)
- MED1 (mediator complex subunit 1)
- POU2F1 (POU class 2 homeobox 1)
- STAT1 (signal transducer and activator of transcription 1)
- TRRAP (transformation/transcription domain associated protein)
- MED12 (mediator complex subunit 12)
- MED24 (mediator complex subunit 24)
- MED13 (mediator complex subunit 13)
- KDM5A (lysine demethylase 5A)
- MED21 (mediator complex subunit 21)
- CSNK2A1 (casein kinase 2 alpha 1)
- NCOA6 (nuclear receptor coactivator 6)
- HR (HR lysine demethylase and nuclear receptor corepressor)
- CDCA7L (cell division cycle associated 7 like)
- NR1H2 (nuclear receptor subfamily 1 group H member 2)
- NKD2 (NKD inhibitor of Wnt signaling pathway 2)
- MED23 (mediator complex subunit 23)
- CAMP (cathelicidin antimicrobial peptide)
- ACVR1 (activin A receptor type 1)
- SYK (spleen associated tyrosine kinase)
- SMAD3 (SMAD family member 3)
- PRKACA (protein kinase cAMP-activated catalytic subunit alpha)
- GABARAPL1 (GABA type A receptor associated protein like 1)
- NR0B2 (nuclear receptor subfamily 0 group B member 2)
- ACTN4 (actinin alpha 4)
- JUN (Jun proto-oncogene, AP-1 transcription factor subunit)
- S100G (S100 calcium binding protein G)
- GABARAPL2 (GABA type A receptor associated protein like 2)
- PPP1CA (protein phosphatase 1 catalytic subunit alpha)
- RXRA (retinoid X receptor alpha)
- PTPN3 (protein tyrosine phosphatase non-receptor type 3)
- RXRB (retinoid X receptor beta)
- PPP2CA (protein phosphatase 2 catalytic subunit alpha)
- PPP1CC (protein phosphatase 1 catalytic subunit gamma)
- GNPAT (glyceronephosphate O-acyltransferase)
- POU1F1 (POU class 1 homeobox 1)
- NRIP1 (nuclear receptor interacting protein 1)
- MED4 (mediator complex subunit 4)
- CCND3 (cyclin D3)
- MMRN2 (multimerin 2)
- GTF2B (general transcription factor IIB)
- HNF4A (hepatocyte nuclear factor 4 alpha)
- CEBPA (CCAAT enhancer binding protein alpha)
- NCOA2 (nuclear receptor coactivator 2)
- MAPK1 (mitogen-activated protein kinase 1)
- BRCA1 (BRCA1 DNA repair associated)
- MAPK3 (mitogen-activated protein kinase 3)
- TRIM24 (tripartite motif containing 24)
- FOXO3 (forkhead box O3)
- MED16 (mediator complex subunit 16)
- BAG1 (BAG cochaperone 1)
- RB1 (RB transcriptional corepressor 1)
- NR2E3 (nuclear receptor subfamily 2 group E member 3)
- MED6 (mediator complex subunit 6)
- SNW1 (SNW domain containing 1)
- EIF3I (eukaryotic translation initiation factor 3 subunit I)
- RNF14 (ring finger protein 14)
- GRIP1 (glutamate receptor interacting protein 1)
- RXRG (retinoid X receptor gamma)
- CALB1 (calbindin 1)
- CREBBP (CREB binding lysine acetyltransferase)
- SIRT1 (sirtuin 1)
- SLC8A1 (solute carrier family 8 member A1)
- PSMC5 (proteasome 26S subunit, ATPase 5)
- PRCP (prolylcarboxypeptidase)
- THRAP3 (thyroid hormone receptor associated protein 3)
- UBC (ubiquitin C)
- SMARCA4 (SWI/SNF related BAF chromatin remodeling complex subunit ATPase 4)
- CDKN1A (cyclin dependent kinase inhibitor 1A)
- CDK7 (cyclin dependent kinase 7)
- FGR (FGR proto-oncogene, Src family tyrosine kinase)
- TAF11 (TATA-box binding protein associated factor 11)
- RUNX1 (RUNX family transcription factor 1)
- NCOR1 (nuclear receptor corepressor 1)
- RUNX1T1 (RUNX1 partner transcriptional co-repressor 1)
- MED7 (mediator complex subunit 7)
- PRKCSH (PRKCSH beta subunit of glucosidase II)
- SLC34A2 (solute carrier family 34 member 2)
- CDK11B (cyclin dependent kinase 11B)
- HDAC2 (histone deacetylase 2)
- SIN3A (SIN3 transcription regulator family member A)
- HMGN3 (high mobility group nucleosomal binding domain 3)
- NCOR2 (nuclear receptor corepressor 2)
- CSNK2A2 (casein kinase 2 alpha 2)

Set: VDR
